Organism: Homo sapiens
Source: Orphanet rare diseases and associated genes

Associated genes (5):
- ANK1 (ankyrin 1): disease-causing germline mutation(s), PMID:23664421
- EPB42 (erythrocyte membrane protein band 4.2): disease-causing germline mutation(s), PMID:23664421
- SLC4A1 (solute carrier family 4 member 1 (Diego blood group)): disease-causing germline mutation(s), PMID:23664421
- SPTA1 (spectrin alpha, erythrocytic 1): disease-causing germline mutation(s), PMID:23664421
- SPTB (spectrin beta, erythrocytic): disease-causing germline mutation(s), PMID:23664421

Disease: Hereditary spherocytosis
Hereditary spherocytosis is a congenital hemolytic anemia with a wide clinical spectrum (from symptom-free carriers to severe hemolysis) characterized by anemia, variable jaundice, splenomegaly and cholelithiasis.
Identifier: ORPHA:822
Parent terms: is a Rare constitutional hemolytic anemia due to a red cell membrane anomaly
